normal nucleosome positioning at centromere
Schizosaccharomyces pombe, PomBase single-locus phenotype annotations

A cellular process phenotype observed in the vegetative growth phase of the life cycle in which nucleosome positioning in centromeric regions is normal (i.e. indistinguishable from wild type). Nucleosome positioning is the ordering of successions of nucleosomes into regular arrays so that nucleosomes are positioned at defined distances from one another.

Identifier: FYPO:0007843
Synonyms: normal nucleosome positioning at centromeric chromatin
Parent terms: is a normal nucleosome positioning

Genes whose perturbation gives this phenotype (1):
- rhp6 (ubiquitin-conjugating enzyme E2 2): rhp6+ (wild_type, Overexpression, reporter gene assay) PMID:17363370
